Organism: Arabidopsis thaliana
Source: Gene Ontology annotations
Aspect: biological process
Evidence codes: IBA biological aspect of ancestor; IEA electronic annotation; IGI genetic interaction

Genes annotated directly (3):
- AT1G09575 (calcium uniporter-like protein (DUF607)): involved in, IGI with AT1G09575, AT1G57610, AT2G23790 PMID:35938694; IBA
- AT1G57610 (calcium uniporter (DUF607)): involved in, IGI with AT1G09575, AT1G57610, AT2G23790 PMID:35938694; IBA; IEA
- AT2G23790 (calcium uniporter (DUF607)): involved in, IGI with AT1G09575, AT1G57610, AT2G23790 PMID:35938694; IBA

Genes annotated directly: involved in, IBA (4):
- AT4G32060 (calcium-binding EF hand family protein)
- AT5G42610 (calcium uniporter (DUF607))
- AT4G36820 (calcium uniporter (DUF607))
- AT5G66650 (calcium uniporter (DUF607))

GO term: calcium import into the mitochondrion
A process in which a calcium ion (Ca2+) is transported from the cytosol into the mitochondrial matrix.
Identifier: GO:0036444
Synonyms: calcium ion transmembrane import into mitochondrion; mitochondrial calcium uptake
Parent terms: is a mitochondrial calcium ion transmembrane transport
